# ataxia-oculomotor apraxia 3

Organism: Danio rerio
Source: Alliance of Genome Resources disease annotations
Evidence codes: IEA electronic annotation

An autosomal recessive cerebellar ataxia that is characterized by poor coordination and balance (ataxia) that worsen over time and that has material basis in homozygous mutation in the PIK3R5 gene on chromosome 17p13.

Associated genes (1):
- pik3r5 (phosphoinositide-3-kinase, regulatory subunit 5): implicated via orthology, IEA based on PIK3R5 (Hsa)

Identifier: DOID:0060557
Synonyms: AOA3; ataxia with oculomotor apraxia type 3; PIK3R5-RELATED CONDITION
Parent terms: is a autosomal recessive cerebellar ataxia; is a apraxia; is a ataxia telangiectasia; is a Hereditary Eye Diseases
